Extended Life Span MP:0001661
Mus musculus, Enrichr library MGI Mammalian Phenotype Level 4 2024

Set type: genes associated with a phenotype
Resource: http://www.informatics.jax.org/

Genes (20):
- Agrp (agouti related neuropeptide)
- Apc (APC, WNT signaling pathway regulator)
- Coq7 (demethyl-Q 7)
- Eprs1 (glutamyl-prolyl-tRNA synthetase 1)
- Foxa3 (forkhead box A3)
- Ghr (growth hormone receptor)
- Igf2bp2 (insulin-like growth factor 2 mRNA binding protein 2)
- Inha (inhibin alpha)
- Lepr (leptin receptor)
- Maf1 (MAF1 homolog, negative regulator of RNA polymerase III)
- Ndufa1 (NADH:ubiquinone oxidoreductase subunit A1)
- Pink1 (PTEN induced putative kinase 1)
- Pold4 (polymerase (DNA-directed), delta 4)
- Pou1f1 (POU domain, class 1, transcription factor 1)
- Pparg (peroxisome proliferator activated receptor gamma)
- Rps6kb1 (ribosomal protein S6 kinase B1)
- Shc1 (src homology 2 domain-containing transforming protein C1)
- Surf1 (surfeit gene 1)
- Uqcrfs1 (ubiquinol-cytochrome c reductase, Rieske iron-sulfur polypeptide 1)
- Zmpste24 (zinc metallopeptidase, STE24)
